Organism: Homo sapiens
Source: CellMarker 2.0
Tissue: Embryoid body
Condition: normal

Marker genes (3):
- FZD3 (frizzled class receptor 3): single-cell sequencing (PMID 29622030)
- OTX2 (orthodenticle homeobox 2): single-cell sequencing (PMID 29622030)
- PTN (pleiotrophin): single-cell sequencing (PMID 29622030)

Cell type: Neural cell, Embryoid body
Cell Ontology: CL:0002319
Papers: Mapping human pluripotent stem cell differentiation pathways using high throughput single-cell RNA-sequencing. Genome biology 2018 (PMID 29622030)
